non-syndromic X-linked intellectual disability 9
Mus musculus, Rat Genome Database disease ontology annotations

A non-syndromic X-linked intellectual disability characterized by nonprogressive intellectual disability that has material basis in hemizygous mutation in the FTSJ1 gene on chromosome Xp11.23.

Identifier: DOID:0112034
Synonyms: FTSJ1-RELATED CONDITION; FTSJ1-RELATED DISORDERS; INTELLECTUAL DISABILITY, X-LINKED 9; MRX44; MRX9; XLID9
Parent terms: is a non-syndromic X-linked intellectual disability; is a X-linked recessive disease
Evidence codes: IAGP association of genotype and phenotype; ISO sequence orthology

Genes annotated directly (1):
- Ftsj1 (FtsJ RNA 2'-O-methyltransferase 1): IAGP from MouseDO; ISO from CTD; ISO from OMIM; 1 more
